# mitotic actomyosin contractile ring contraction

Organism: Candida parapsilosis CDC317
Source: Gene Ontology annotations
Aspect: biological process
Evidence codes: IEA electronic annotation

Any actomyosin contractile ring contraction that is involved in mitotic cell cycle.

Genes annotated directly: acts upstream of or within, IEA (4):
- CPAR2_206890 (uncharacterized protein)
- CPAR2_400520 (F-actin-capping protein subunit beta)
- CPAR2_803250 (uncharacterized protein)
- TPM2 (tropomyosin)

Identifier: GO:1902404
Synonyms: contractile ring contraction involved in cell cycle cytokinesis involved in mitotic cell cycle; cytokinesis, actomyosin ring contraction involved in mitotic cell cycle; mitotic actomyosin contractile ring constriction
Parent terms: is a actomyosin contractile ring contraction; is a mitotic cytokinetic process
